# Intestinal Schistosomiasis

Organism: Homo sapiens
Source: Harmonizome dataset DisGeNET Gene-Disease Associations
Set type: disease
Association: gene-disease associations curated from genetic association studies
Measurement: genetic association by data aggregation from genome-wide association and other genetic association studies

A schistosomiasis that involves parasitic infection of the intestine caused by Schistosoma mansoni, Schistosoma intercalatum or Schistosomiasis japonicum. The symptoms include fever, cough, abdominal pain, diarrhea, hepatosplenomegaly, colonic polyposis with bloody diarrhea and eosinophilia. (Human Disease Ontology, DOID_0050597)

Genes (8):
FBN2 IL10 NOS2 PON1 SEA SOD1 THBS2 TLR9

Link: https://www.disgenet.org/browser/0/1/0/C0242497
